Organism: Homo sapiens
Source: DisGeNET, all sources
Class: Disease or Syndrome

Score 0.3 or more (12):
CYP2D6 DRD2 DRD3 HTR2A PDGFB PDGFRB PRL SLC20A2 PDE8B XPR1 MICU1 SLC19A3

Disease: Lenticulostriate Disorders
UMLS: C0750951
